# TTN

Organism: Homo sapiens
Source: miEAA, miRTarBase mature

microRNAs (2):
- hsa-miR-26a-5p
- hsa-miR-144-3p
